retroperitoneal leiomyosarcoma
Homo sapiens, Harmonizome dataset DISEASES Text-mining Gene-Disease Association Evidence Scores

Set type: disease
Association: gene-disease associations from automated text-mining of biomedical literature
Measurement: association by text-mining

Genes (9):
RPRD1B CLEC2A SMARCB1 DES PROM1 REN GFAP PGR ESR1
